Set: Neural_stem_cell
Species: Homo sapiens
Database: Enrichr library Jensen TISSUES
Set type: genes or proteins expressed in a tissue or cell type
Resource: http://tissues.jensenlab.org/

Genes (116):
A8K854 AKT1 APP ARHGDIG ASCL1 ATOH7 BDNF BMI1 BMP4 CASP3 CCND1 CEP63 CHL1 CNTF CREB1 CRX CTNNB1 CXCL12 CXCR4 DCX DLL1 DLL3 DLX2 EGF EGFR
ENO2 EOMES FABP7 FGF13 FGF2 FGF8 FMR1 FOXG1 FUT4 GALC GDNF GFAP GLI1 GLI3 GNL3 GSX2 HES1 HES3 HES5 HSA-MIR-124-3P HSA-MIR-9-5P ID4 IGF1 INSC ISL1
KLF4 LHX2 LIF LMX1A MAP2 MBP MRAP MSI1 MYC MYCN NANOG NCAM1 NEDD4 NEDD4L NEDD8 NEDD9 NES NEUROD1 NEUROG1 NEUROG2 NKX2-2 NOG NOTCH1 NR2E1 NR4A2
NTF3 NTRK2 NUMB OLIG1 OLIG2 OTX2 PAX6 PITX3 POU3F2 POU3F4 POU4F2 POU5F1 PROM1 PSEN1 PTEN RBFOX3 RBPJ RCVRN RELN REST RHO S100B SHH SIRT1 SLC1A3
SOX1 SOX10 SOX2 SOX3 STAT3 SYP TH THY1 TP53 TRIM32 TUBB3 UBE2S VEGFA VSX2 WNT1 WNT3A
